GO term: eukaryotic translation initiation factor 4F complex
Species: Arabidopsis thaliana
Database: Gene Ontology annotations
Description: The eukaryotic translation initiation factor 4F complex is composed of eIF4E, eIF4A and eIF4G; it is involved in the recognition of the mRNA cap, ATP-dependent unwinding of the 5'-terminal secondary structure and recruitment of the mRNA to the ribosome.
Identifier: GO:0016281
Synonyms: cytoplasmic cap-binding complex; eIF-4F
Parent terms: is a RNA cap binding complex; part of cytoplasm
Aspect: cellular component
Evidence codes: IBA biological aspect of ancestor

Genes annotated directly: part of, IBA (11):
- AT1G29550 (Eukaryotic initiation factor 4E protein)
- EIF4E (eukaryotic translation initiation factor 4E)
- EIF4A-2 (eif4a-2)
- LSP1 (Eukaryotic initiation factor 4E protein)
- eIF4E3 (translation initiation factor)
- eIFiso4G2 (MIF4G domain-containing protein / MA3 domain-containing protein)
- NCBP (Putative cap-binding protein)
- AT1G72730 (DEA(D/H)-box RNA helicase family protein)
- eIFiso4G1 (MIF4G domain-containing protein / MA3 domain-containing protein)
- EIF4A1 (eukaryotic translation initiation factor 4A1)
- EIF4G (eukaryotic translation initiation factor 4G)
